Organism: Sus scrofa
Source: Gene Ontology annotations
Aspect: biological process
Evidence codes: IEA electronic annotation

Genes annotated directly (1):
- RAB13 (RAB13, member RAS oncogene family): involved in, IEA

GO term: protein localization to cell leading edge
A process in which a protein is transported to, or maintained in, a location within a cell leading edge.
Identifier: GO:1902463
Synonyms: protein localisation in cell leading edge; protein localisation to cell leading edge; protein localization in cell leading edge
Parent terms: is a intracellular protein localization
